non-motile cilium assembly
Canis lupus familiaris, Gene Ontology annotations

The aggregation, arrangement and bonding together of a set of components to form a non-motile cilium.

Identifier: GO:1905515
Synonyms: non-motile cilium formation; nonmotile cilium assembly; nonmotile cilium formation
Parent terms: is a cilium assembly
Aspect: biological process
Evidence codes: IBA biological aspect of ancestor; IEA electronic annotation

Genes annotated directly (3):
- TTC8 (tetratricopeptide repeat domain 8): involved in, IEA; IBA
- NPHP1 (nephrocystin 1): involved in, IBA
- BBS1 (Bardet-Biedl syndrome 1): involved in, IEA; IBA

Genes annotated directly: involved in, IEA (19):
A0A8I3PRD2, A0A8I3PWR9, BBS10, BBS2, BBS7, C2CD3, CEP126, CEP250, CEP290, CEP89, DCTN1, FUZ, IFT122, KCNF1, KCNQ1, PIBF1, TBC1D32, TMEM80, WDR35

Genes annotated directly: involved in, IBA; IEA (12):
- ARL13B (ADP ribosylation factor like GTPase 13B)
- CC2D2A (coiled-coil and C2 domain containing 2A)
- CCDC13 (coiled-coil domain containing 13)
- GORAB (golgin, RAB6 interacting)
- IFT57 (intraflagellar transport 57)
- IFT88 (intraflagellar transport 88)
- PCM1 (pericentriolar material 1)
- RPGRIP1 (RPGR interacting protein 1)
- RPGRIP1L (RPGRIP1 like)
- TMEM107 (transmembrane protein 107)
- TMEM17 (transmembrane protein 17)
- TMEM216 (transmembrane protein 216)
